# ZNF793 (zinc finger protein 793)

Organism: Homo sapiens
Source: ChEA3 tissue library, brain
Content: genes co-expressed with the factor in samples of this tissue

Co-expressed genes (300):
KLRD1, ZC3H11D, KCNK6, HNRNPA1P54, CYP3A5, IKZF3, TMEM212, TCAF2, CYSLTR1, HTN1, MYLK3, RP11-749H20.3, RP11-307A17.2, KYNU, TOGARAM2, POLR2J3, CFAP69, NIBAN3, PDE6A, CCDC122, TNFRSF9, CCDC125, ZBTB8B, GALR1, PARP15,
HCAR1, CHST12, WDPCP, ADAMTSL3, TRIM72, RPS6KA5, RASEF, CA5A, MPV17L, ASB3, CTCFL, WTIP, ACOT11, SPN, REXO1L1P, KIR3DX1, ZNF26, SULT1B1, KCNE4, TCF23, HELB, GBP4, CASP14, HLA-DQA1, SLFN12L,
C4orf36, TMEM236, C2orf81, PCDHA4, CNKSR3, SLC25A45, SAG, SHISA9, GSTO2, FBXO15, RP11-536C10.3, SPTLC3, GRAMD4P3, SPATA6L, C5AR2, AMD1P4, ODF2L, RP11-153M7.3, RDH16, KLRK1, CLN5, ZNF471, TRAPPC3L, LRRC74B, FAM228B,
PKD1L2, ZNF506, RP5-1000K24.2, C4BPB, ARHGAP15, TRIM73, TPH2, SACK1F, FRK, RP11-10O17.1, C2CD3, TLCD2, TNRC6B, ACSM2A, CTC-281F24.3, ZNF562, OPRD1, GADL1, GGT6, ADGRF1, ASTN2, ALPK1, FBXO48, FAM241A, XAF1,
F2RL3, PTGIR, RNF125, CYB5R5, CFLAR, REL, LINC02898, MORC4, CYP4F8, CFAP54, ABCA9, RPAP2, CA5B, OLA1P3, FSIP2, ZNF891, SLC14A2, AKR1B15, SLC35A3, RP11-286N22.8, GLB1L3, TBC1D8B, TSLIG3C, HSD17B2, ANKRD36C,
NOPCHAP1, FCRL5, SCIN, SERPINA10, TIGD1, SLC30A2, PGBD4, TMEM45A, ADH4, ATP10B, PRRG4, POU2AF1, SH2D3A, OPRM1, CYP1A2, NXNL2, CASP10, ZNF665, LDHAL6CP, INTU, IYD, ZNF431, ITK, TMEM182, RP11-124L9.2,
SRGAP1, ZNF713, RP11-455G16.1, RP11-484L7.2, AC008072.1, CCDC30, SFT2D2, DAAM1, ANKRD36, SEC14L6, GABPB2, ACSM2B, KPNA5, ZNF774, FUT2, OPHN1, MTO1, ADAM32, FCRL2, KIAA2012, ZNF554, KIAA1328, CRX, FAM221A, SHISAL2A,
MIPOL1, AL023806.1, PGM5P2, TMEM213, SLC22A25, AP002962.1, ANKRD36B, CLN3, NCMAP, MARCKSL1P2, AC073065.3, ZNF556, CTD-2554C21.2, ANKLE1, ZBTB25, NANOG, KCNA7, DYNAP, RGPD5, TBC1D32, TPTEP1, BAZ2B, HERC2P5, HERC2P8, HTRA4,
GRM6, POTEC, EYS, USP8, MDM4, PNISR, RP11-568K15.1, AC156455.2, P2RX4, SGK3, ORC4, UGT1A1, CATSPERB, DELEC1, INTS6, MYOM3, PCDHA9, SNX29P2, HTN3, LRRC57, IL12RB1, SPINK9, CSPG4P12, INO80C, AC109486.1,
ASB4, MZB1, CCDC169, TMEM105, USHBP1, MROH7, RP11-386I23.1, ZSCAN30, ZNF382, CFAP221, TMPRSS11B, ZNF383, TRIM38, AGO3, ATXN3, ZNF814, ZNF716, NUGGC, RP11-15G8.1, SLC25A16, TRA2A, ACKR2, ERVW-1, RP1-76C18.1, SLC9A4,
MEFV, NBPF9, AL365202.1, CRACR2A, ATP8B3, ZNG1C, GK5, NOS1, EPPIN, ZNF557, WFDC1, PCBD2, LRRC37A2, CCL28, ABO, ADGRE2, PINLYP, ZNF8, ZNF121, LUC7L3, CIROZ, PTPN7, GCSAML, SLC35E3, VNN3P,
RBM25, BLOC1S6, CFAP251, ABCA6, GNRHR2, CPN2, ZC3H12D, PCDHGA8, GIPR, ZBTB8A, SPIB, DAPK2, DRC8, METTL21A, CATSPER2, FCN1, RBM28, OTUD6A, ATP9B, TECRL, SIGLEC10, RSPH3, NEDD4, ZNF587, MTRFR
